HCA-7
Homo sapiens, Harmonizome dataset Klijn et al., Nat. Biotechnol., 2015 Cell Line Gene Expression Profiles

HCA-7 cell line was originally derived from human colonic carcinoma. (BRENDA Tissue and Enzyme Source Ontology, BTO_0003031)

Set type: cell line
Association: gene-cell line associations by differential expression of gene across cell lines
Measurement: gene expression by RNA-seq

High expression (548):
KLHL35 ULBP3 UTP20 FRAS1 SYNGR3 MCM10 CLUH LETM1 POLG PITRM1-AS1 RRP7A PITRM1 TRAF7 RNF25 ABTB1 TBP TMEM52 SGPL1 LOC100506596 DHDH NOXO1 TCF7L2 ANTKMT SAFB2 CCNP
TMEM161A EPPK1 AQP3 AFDN HOXA-AS3 UBALD1 POLR1A HLA-J RHOBTB3 TEX19 BMS1 PNPLA2 MKRN2 TLCD1 KLHL11 EDC3 DNAJA4 SAV1 ABCA17P LOC284023 RPP25 ATG2A SMAD4 SCAMP4 PPRC1
NXF1 LARP4B TICRR SMC1B IFRD2 XPNPEP3 PPIL4 HSPA4L TACR2 SLC25A22 PCBD1 EARS2 CXCL16 SMARCA5-AS1 TASOR2 TTLL12 RRP7BP ATRIP C11ORF48 BRPF1 THOC6 HOXA5 SERHL CAD MCAT
ZNF385C PRR5-ARHGAP8 RASIP1 TOB2 ACAD9 TELO2 HOXB9 SRPK3 IL17RB NUP210 CIDEB APOBEC3B TRIM72 DNAH10 CNNM4 IMPDH2 SLC30A3 KLF16 NOP9 RABL2B BCL2L12 NOP2 UBAP2 TBL3 DNAJC11
PLIN5 MAPK8 RNF43 MRPL46 FOXK1 GTPBP4 NCKIPSD MET BCAT2 KASH5 NMB ACSL5 RELL1 GPD1 AURKB FHIP1A DHX37 POLR2A DIP2A TK1 LOC100506248 GPRC5A BIK SLC29A1 REXO1
LRRK1 GLS2 UNC45A LLGL2 MRM3 PDZD8 PELP1 UBR4 ZNF483 TAX1BP3 TNK1 ARHGAP18 FANCI MED23 UHRF1 RRP12 CHCHD7 SIGMAR1 PTGES2 TMEM109 HLA-C PLCXD2 KRTCAP3 IMP3 EIF4A3
ZMYND15 PGCKA1 KRI1 TCP1 SLC43A2 HEATR5A KITLG SKI WDR18 NUP188 GAK LATS1 MTFMT SMPDL3B MYBBP1A MTPAP PKNOX1 CHMP2B CAMK1 VILL YBX3 FABP6 ME2 WDR36 NSMF
SECTM1 ZNF77 SLX9 ABHD14A DGLUCY GRIN2D NHS TJAP1 ABCA3 UQCC3 GCN1 TRAP1 CAPN15 FUCA2 CCS PLPP2 PUSL1 FANCD2 TTLL4 ADCK1 NELFA WTAP NOL9 IQGAP1 SCAMP2
P2RX5-TAX1BP3 SLC18B1 DNMT1 BDNF-AS EZR WDR90 CTC1 PWP2 THNSL1 SLC25A10 TNFRSF10A NBEAL2 MBD1 ABCA7 ACVR2A AMN ZNF232 KATNA1 KHSRP CCDC134 HCFC1R1 RRP1 PLAGL1 TFR2 IRF7
TONSL SF3B5 SLC44A4 KLHL18 LTBP4 YDJC RTN4R NOL6 BMP2K MTHFD1L NOS3 INO80B PRXL2B STT3B RPL17 SDHA CASKIN1 ZNF280C SH3RF1 ANKRD17 PIAS4 SNHG12 CBX6 GEMIN5 MECR
RBM17 CABIN1 TNXB AOPEP ATAD3A REEP6 DOT1L PKMYT1 ADCY4 AKAP8 TRIM28 NOP14 FBH1 GDPD3 PGAM5 ABCF3 RANBP3 VWA7 CCNI2 HSPBP1 RPLP0 STIP1 PTER VPS37B CLPB
PTRH1 ATL3 ZFP36L1 HOMER2 MUC4 FRK MSLN LARS2 NCLN MIR1292 CATSPERZ PDXK EHF RAF1 SETD5 ULK3 ATG9B ELP1 SLC38A5 SLC20A2 MAP3K21 HMOX2 PTPRK POLDIP3 ARHGDIA
PIM3 USP6NL SLC17A5 WDR73 SLC45A3 DCP1A NFIB SMYD5 HOXB7 HCP5 AP1S3 PHLDB2 NUP98 WDR5 RBSN MTAP NOC4L RPH3AL KLHL26 INPP5J FAM135A TRIM54 SGMS2 UNC13D SYMPK
PELI1 FAM53C LMNB2 DDX31 TLNRD1 MCM3 METTL1 PDCD11 SUPT6H HLA-B GRPEL1 SGTA FKBP4 ZSWIM9 CACTIN KLHL21 WDR74 MRPS2 KLHL25 SNORD101 LSR SACK1G SNAPC4 MLXIP MKRN2OS
PTBP1 CHAF1A ODC1 SMCHD1 CXXC1 NT5DC3 SYCE2 SEC13 ARHGEF19 MUM1 NADK SOX9 TRNT1 LOC100288123 IL32 MPI MRPL38 SIK2 PRMT2IP ATG4B DGAT1 TAF3 GRWD1 HSPB1 AHI1
NUP43 SPRYD3 GCFC2 RTEL1 ANKS1A JAGN1 ZNF593 IL15RA STIM2 ADPGK-AS1 SLC12A2 TMEM181 AFG2A RAD18 NPRL3 PKN2 ATP5F1D POLE IFNGR1 BTBD9 APBA3 SH2D2A TRMT44 VWA1 NKPD1
NR4A1 MIB2 TES NEK4 TFAP4 NPRL2 HOXB3 DNAAF3 ESPN THEM4 ARIH1 SPEN ADAT3 TUFM ADGRF3 STIMATE ATP6V0C MMEL1 ADGRA3 GREP1 BTBD2 LOC399491 LOC731605 NMU CYSTM1
TNNC1 MON1A MORC2 CEP76 SEMA3G RELB LHPP S100A14 RPUSD4 ANKRD65 TENT4A BDNF HNRNPUL2-BSCL2 CAMKK1 CALR APOL1 ATPAF2 NT5DC2 ACTR3B NT5DC1 QRICH1 PLLP POLR2E TBC1D24 PSMB1
RCC1 CACTIN-AS1 ZBTB2 NAF1 MRPL4 SNORA61 SETD6 NT5C3B DCXR DUOX1 PMPCA CTBP1-AS APOBEC3A SACK1E CLSPN ARHGEF10 AK1 MFN2 SEMA3B HAPLN3 GARIN5A MEX3C CAMSAP3 CLOCK HNRNPM
GJC2 ITPR3 NET1 SLC29A3 GPS2 AUNIP THAP3 LYG1 PRPF8 CTBP2 GTPBP1 LZTS3 XKR9 NUCLEOLIN NAGS CHTF18 BAIAP3 LRRC61 XPC GDPGP1 OGA CTBP1 DFFB CMTM7 LMCD1
EXOSC2 LLGL1 CHDH CDC37 NOP56 NRARP SF3B1 CCDC97 SAXO2 RRP1B CD68 SH3BP2 CYB561 PKM CCDC124 PPAT COL9A3 SMAD2 MMS19 GRAMD2A UNG REL GATAD2A C1orf116 ASF1B
SDCBP2 ALAS1 DOCK5 HMGA1 FZR1 POLR1B MIER2 HLA-A DHX33 DIAPH1 CDHR5 HDHD5 GART TMEM43 MGC27345 ERN2 MINAR1 C19orf38 LOC100132731 ACOT11 TXLNA TARS3 POLRMT

Low expression (895):
PDCD5, UBR1, SLTM, MBD4, MTERF1, ZNF761, DPH6, RAB3GAP2, MSH3, TPM3P9, ZNF845, ZNF37A, STAU2, ZNF10, SFT2D3, ZNF765, TMEM167B, ZNF260, LOC100630918, ZNF614, GABARAPL2, C2orf76, ZNF211, CEP63, MSANTD4,
RASA1, CUL5, LINC00339, ZNF525, LINC00526, EPM2AIP1, ZNF529, OFD1, PEX12, PUDP, ZNF266, IWS1, ZNF780B, ZNF813, EIF3J-DT, ANAPC13, ATMIN, TTC32, ZNF615, MLH1, ADAT1, TXNDC9, SEC62, ZNF134, FAAP24,
PPIL3, HSPH1, TERF2IP, BIVM-ERCC5, KATNBL1, MAP2K7, ZNF649, LINC01465, H2BC20P, ZNF226, ZRANB3, ZNF821, TXNL4B, ATAD2, XPOT, ZNF233, AAAS, DNAAF4-CCPG1, SEC31A, UNC50, SYCE1L, ZNF234, IK, ORMDL1, MAP1LC3B2,
UBXN4, LINC01278, SARS1, ARPC3, SNORA71E, CCPG1, TCF12, PGBD4, ZNF605, GPSM2, ZNF155, NIFK-AS1, SHOX2, SLC35E3, ZHX1, CCNT2-AS1, ZNF480, EPS15, NUBPL, LOC642236, ACMSD, ZNF510, BNIP2, FCHSD2, DARS1,
ZBTB14, CCNT2, ZNF12, MCTS1, CARMIL2, STS, IGF2R, ZNF543, WDR5B, SRP14, HERC2P9, ZFP1, ZNF841, UVRAG, GLYR1, ATOSA, DHPS, ANXA2R, SKIC3, COPS2, CIRSR, CETN3, ZFP64, CAPZA1, ECHDC1,
TSN, TOB1-AS1, ZNF426, LNP1, ZNF19, LOC100130219, SOS2, C16orf95, TRMT2B, TAF1A-AS1, GDF9, SERF2, SPG11, GABPB1-IT1, CHST14, ATP6V0D1, PHF21A, SENP7, ATP5PD, THAP5, ATP5MC2, ANKRD44, VPS4A, COXFA4L2, CDC5L,
GUSBP2, H3C2, ATP6V0A2, ZNF84, MIR1282, ZNF493, PMS2P4, OARD1, CHFR, PSMD7, TIPRL, NUFIP1, LAMTOR5, ZBED8, MRPL45P2, ARID3A, CARF, BCYRN1, NOP10, ERCC3, IRX5, IST1, LOC554206, EMC4, YPEL5,
ERCC5, KAT2B, TTF1, MCCD1, ZIC2, ZNF304, ZNF747, INHBE, RAB3GAP1, PUS10, MAPK6, AMMECR1L, TRPM7, ATP5PB, PARK7, C1orf54, DBI, ZNF274, KLHL20, CRNDE, TNKS2, AOX2P, MTIF2, AMZ2, POLR2M,
SPPL2A, ANXA11, ZNF599, ZNF550, KLHDC2, TBCK, UBE3A, RRAGC, CACNB4, ZNF23, DNAJC17, KCTD18, CIART, ZNF416, SMG1P7, CDKN2C, MT-TK, CCNB2, ZNF773, AP4E1, RIPOR1, KRABD3, TMX3, COX4I1, C1orf56,
PSMA5, PDIA3P1, MZT1, NAE1, BNIP3, CIAO2B, NR4A2, VPS18, ACBD6, SERF2-C15ORF63, MNS1, CLCC1, SPIN2A, CMC2, CATSPER2P1, SANBR, EIF4G3, LOC100132352, ST7L, BZW1, ZNF610, PSME3IP1, SPDYA, ZNF181, WHAMMP3,
NIM1K, CES2, MED7, ZNF546, MTIF3, SRP9, RHOT1, RIOK3, NDUFA1, C1QTNF3-AMACR, NDUFB3, AP1G1, DPYSL2, TSLIG3A, ZNF221, ZNF227, SLC12A5, STRADB, INTS6, TBC1D9, HERC3, VAMP4, ZNF658, MC1R, TRMT1L,
AMACR, CYB561D1, GANC, GATAD1, FKTN, ITPR2, COG8, RSL24D1, HDHD2, LEO1, ATP6V1H, RTF1, EMC7, MRPS21, SPATA31H1, LOC100293704, C18orf54, AMZ2P1, ZKSCAN5, NFATC2, LOC100272217, ZNF419, MAPDA, PARP16, LOC100652758,
PHF14, NIFK, MT-TG, YWHAEP1, SENP1, ZNF772, PBX3, LOC100506639, SECISBP2L, PHOX2A, GOSR2, MDFIC, PIN4, ZNF624, N4BP2L2, UTP14C, CCDC32, CYB5D2, CSDE1, RNF111, MAP3K2, MAP1LC3B, ZFAT-AS1, MTRNR2L2, LOC401320,
LRRC46, VMA22, RAB27A, LOC400099, SETDB2, AURKAP1, NRL, LOC100506083, C5orf34, HAS3, LOC100506753, GEMIN6, TMEM87A, N4BP2L1, C10orf88, UQCRB, MLANA, H2AC11, NEURL2, HEY1, WDR88, CMTM3, PRAF2, MYADML2, ARRDC1-AS1,
BIVM, POLI, GABPB1, DPY19L1P1, LSM5, HNRNPUL1, FLVCR1-DT, PHTF1, ZSWIM3, GNAI3, RHNO1, SNAP23, KLHL3, USP8, RAP1A, SIRT5, VPS8, HMG20B, ZNF248, DNAJC4, FAHD2A, VN1R1, ARRDC3-AS1, ZSCAN29, GTF2A2,
NFYB, KIF15, GCNA, LOC440600, PDP2, ATP6V1E1, ITGB1BP2, PIGV, FLJ42351, LINC01521, MTMR10, GFOD2, POMP, COX6C, TCEANC, ARHGAP11A, LOC100128164, CLHC1, KRIT1, LTN1, SNRNP27, WASHC3, CEPT1, TIMM10, MIR3655,
IDH1-AS1, DHX36, JPX, EIF3J, SH3PXD2A, STXBP5L, PDPR, GNAT2, SNHG11, ATP5F1EP2, TM4SF19-DYNLT2B, ABI3BP, PIGN, BBIP1, SEC61G, NUF2, UBC, SMPD1, VPS39, GSTM3, THAP2, CTSF, SSBP2, RCOR3, FBXO9,
PAIP1, CEBPZOS, CKLF, STX16, DUS4L, AHCYL1, YIPF4, NSMCE2, SAMTOR, CKLF-CMTM1, LOC730257, ETAA1, FAM114A2, C20orf144, UCHL3, TOMM7, H4C5, TEX30, DDX18, KIAA1614, COMMD6, ARHGAP11B, TNKS2-DT, PRADC1, ZNF611,
TMEM116, ANKRD26, TAF13, SPATA25, CGGBP1, SRPK2, MT-TW, NTAQ1, ZNF284, ZBTB37, ANKRD34A, BLOC1S6, BKGD, DNAAF4, STN1, VEGFB, NR2F1, GSK3B, LOC100506844, CNNM3-DT, POGLUT2, PFDN4, LOC100507564, DTWD1, CLASP1,
HMMR, GLDC, LOC100507306, RASSF2, NHLRC3, THAP6, BNIP3L, NIPSNAP3B, PIGB, RFLNB, DDX59, SIKE1, LOC100289098, ZNF140, HSBP1, ZC3H7A, DRAM2, COA5, SF3B6, NDUFB1, INTS6-AS1, CHST11, NEDD4, MEIS1, DLX2,
POLR2K, TIAM1, MPPE1, UBL3, DNAJC12, ZBTB26, SPIN2B, TMEM131, STXBP3, PSRC1, FBXL17, LIG4, EIF2AK1, FXR1, LINC01061, NSRP1, C8orf44, LNPK, TRAM2-AS1, CHD9, BCAS2, S100A1, ZNF654, KRABD4, CUTA,
SNRPG, DLX1, ZFYVE1, LCMT2, UQCC6, MAP2K5, NDUFC2, MRPS33, KIAA0586, EXOSC8, SCAF11, CCNDBP1, CERS5, SCRN2, ZNF449, RALB, PKD1L3, TRAPPC13, LIN9, ADCK2, RNASEH2B, NRAS, WDR77, CMC4, ZFYVE19,
DPM1, LINC01089, MGC16275, MTCP1, SCARNA9, LOC286367, ATP5F1E, ZNF785, CKAP2, DDX20, ARL13A, TPI1P2, KATNBL1P6, COX7B, TTBK2, BCL2, STRN3, ZNF625-ZNF20, DLG2, BNIPL, SLC24A1, GCSH, ZNF75A, CTDSPL2, MRPL40,
ELOC, MED18, RMDN1, ZNF770, KNOP1, G2E3, SPDYE3, LOC100507291, MIR1915HG, SUB1, KIAA1143, CENPN, LOC100505771, LINC00342, CUL4B, TARS1, LIMS2, DRD4, PSPH, STK4-DT, SPAST, PDF, RSPO1, DDX19B, DCAF13,
UBE2V2, SCAMP1-AS1, ENTPD3-AS1, MRPL33, NUTF2, APOM, FBXL9P, TMEM208, DUSP19, NLRP9, PTPRG, PMS2P2, SERINC4, TRIM52-AS1, ZNHIT3, SEPTIN7, TAFAZZIN, DERL3, PSKH1, EIF2B3, MZT2A, ARPP19, COG6, MFAP1, DNAJC3-DT,
SNURF, SLC35A5, ZNF300, MMADHC, SNRPN, SNORA72, C2orf92, MT-TA, TMEM62, RP9, ZNF407, LOC100131655, INTS2, CRLF1, LIMD2, PHF20L1, TUBGCP5, ACTMAP, STMP1, VPS4B, CMPK1, C4orf33, IRAK4, C17orf58, SLC1A4,
KCTD15, C3orf62, R3HDM1, TM9SF3, LOH12CR2, RAD50, CDK17, ZSWIM8-AS1, LOC283922, LSMEM1, ZKSCAN2, ABHD13, EFHC1, C21orf58, ZNF319, MTFR1L, IER3IP1, GALNS, MYLK-AS1, NAIF1, CD99P1, COG4, LOC100507634, FAM227B, LOC100289361,
ETFRF1, INAFM2, SLC38A9, KCTD7, ZNF18, RAD17, ATP5MK, ADCY10P1, LOC100132356, CALM2, CCNG2, ZNF20, ZYG11B, IRF2BPL, SLC12A6, EEF1AKMT3, CCDC93, PMS2CL, CHURC1, CBR4, CASD1, COP1, IL6R, ZBTB6, SNORD94,
SYF2, PLEKHG2, AURKA, SNORA60, EMILIN1, MT-TH, LIPT2, BAHD1, URB1-DT, SLMO2-ATP5E, ZAN, TMEM60, GCNT2, CNEP1R1, CCDC121, IMPA1, LOC100129361, ACAA2, RB1CC1, TRIM46, SAP130, PIBF1, CBS, TP53BP1, NCOA1,
SERPINE1, C9orf40, FUNDC1, PPP1R18, H2AC12, PDZD11, POLR2D, NLK, TLE4, CMTR2, NKAP, FAM78A, ATM, GEMIN8, LOC100506922, FBXL22, WNT3, KLHDC4, TIMMDC1, LOC374443, LOC100506207, ZNF235, MTMR6, SUPT20H, VBP1,
ZNF182, DCTN2, AXDND1, EIF1B-AS1, H4C3, RNU2-1, PRKAG1, STX16-NPEPL1, NEXN, LMBRD2, ICA1L, RESF1, ICE2, SEC63, COL2A1, SLC2A3, PNMA2, CD58, CCAR1, LOC100289097, NXT2, DCLRE1B, LINC00926, PAFAH1B1, LINC01003,
PRKD3, ALG11, SLC2A1-DT, SMG9, PEX11B, LOC389247, SNRPE, RNF5P1, CKAP2L, RNR2, LOC100506538, LOC646471, UPF3A, LOC100507316, S100PBP, UFM1, KLHL27, MT-TV, LOC644936, EIF2S2, DARS2, CSTPP1, KCNJ5-AS1, TK2, AGBL5,
AOX1, ZNRF1, ARV1, ZNF836, ZNF512, ELMOD3, RPL23AP7, RPA3, PRORSD1P, ABCA1, NSMCE3, LAMTOR3, SKA2, LOC100506518, RFX7, MARCHF7, DHRSX, HSDL1, ZNF514, KCNMB3, WNT5B, FEZ1, LRP4, CAMK2D, CENPL,
FERMT3, CC2D2A, PHLDA3, C19orf12, RBL2, ATP5PF, PAAF1, EOLA2-DT, ZNF302, QPRT, ATP8B2, MGC72080, DNAJB5, NAB1, ASB8, TTC9C, MAP7D2, COX7A2L, MT-TM, MT-TR, H2BC8, INTS3, PPM1E, SKIDA1, ZBED1,
ING4, MTCL3, LPGAT1, LOC100270804, MBD5, ACP7, LINC01134, ZNF726, HELQ, COMMD10, LINC00933, FAN1, C1orf220, MPP1, LOC100293044, METTL18, USP12, ZNF688, RAP2A, MB21D2, SNORD102, ZNF92, ACP1, TAF9, ZMYM4,
SLC25A20, MIR4658, LARP7, ZNF28, MED4, MARS1, PRX, SPG7, ST3GAL2, H2BC21, OTUD6B-AS1, ZNF468, LDLRAD4, MAPK11, TAPT1-AS1, IFT81, TMEM230, LETMD1, MON1B, DDX19A
